antigen processing and presentation
Mus musculus, miEAA, miRPathDB GO Biological process mature

microRNAs (19):
- mmu-miR-1224-5p
- mmu-miR-1960
- mmu-miR-1968-5p
- mmu-miR-291a-5p
- mmu-miR-291b-5p
- mmu-miR-3058-5p
- mmu-miR-3074-1-3p
- mmu-miR-3077-3p
- mmu-miR-328-3p
- mmu-miR-331-3p
- mmu-miR-335-5p
- mmu-miR-3475-3p
- mmu-miR-378a-3p
- mmu-miR-409-3p
- mmu-miR-486a-5p
- mmu-miR-486b-5p
- mmu-miR-493-3p
- mmu-miR-5133
- mmu-miR-673-3p
